# enlarged semilunar valve

Organism: Mus musculus
Source: Mouse Genome Informatics, Mammalian Phenotype annotations of single-gene genotypes

an increase in the total area occupied by either one or both of the semilunar valves

Genes whose perturbation gives this phenotype (3):
- Adam17 (a disintegrin and metallopeptidase domain 17): Adam17<tm1Imx>/Adam17<tm1Imx> PMID:12773386; Adam17<tm1.2Rain>/Adam17<tm1.2Rain> PMID:23354118
- Egfr (epidermal growth factor receptor): Egfr<wa2>/Egfr<wa2> PMID:10700187
- Hbegf (heparin-binding EGF-like growth factor): Hbegf<tm2Mek>/Hbegf<tm2Mek> PMID:14597776; Hbegf<tm1Dcl>/Hbegf<tm1Dcl> PMID:12773386; Hbegf<tm1.1Mek>/Hbegf<tm1.1Mek> PMID:12621152

Further genes annotated to more specific terms (8):
- Hras (Hras proto-oncogene, GTPase)
- Smad6 (SMAD family member 6)
- Idua (iduronidase, alpha-L)
- Cyp26b1 (cytochrome P450, family 26, subfamily b, polypeptide 1)
- Efnb2 (ephrin B2)
- Ntrk3 (neurotrophic tyrosine kinase, receptor, type 3)
- Zfpm2 (zinc finger protein, multitype 2)
- Egr2 (early growth response 2)

Identifier: MP:0031580
Synonyms: enlarged outflow tract valve; enlarged semi-lunar valve; increased outflow tract valve size; increased semi-lunar valve size; increased semilunar valve size
Parent terms: is a abnormal semilunar valve morphology
Child terms with annotated genes: enlarged aortic valve (8); enlarged pulmonary valve (6); semilunar valve hyperplasia (4)
